Organism: Homo sapiens
Source: Harmonizome dataset Reactome Pathways
Set type: pathway
Association: protein-pathway associations from curated pathways
Measurement: association by literature curation

Genes (15):
- A2M (alpha-2-macroglobulin)
- ABCA1 (ATP binding cassette subfamily A member 1)
- ABCG1 (ATP binding cassette subfamily G member 1)
- ALB (albumin)
- AMN (amnion associated transmembrane protein)
- APOA1 (apolipoprotein A1)
- APOC2 (apolipoprotein C2)
- APOC3 (apolipoprotein C3)
- APOE (apolipoprotein E)
- BMP1 (bone morphogenetic protein 1)
- CETP (cholesteryl ester transfer protein)
- CUBN (cubilin)
- LCAT (lecithin-cholesterol acyltransferase)
- PLTP (phospholipid transfer protein)
- SCARB1 (scavenger receptor class B member 1)

Gene list: HDL-mediated lipid transport
Link: http://www.reactome.org/PathwayBrowser/#/R-HSA-194223
